Shell_gland
Homo sapiens, Enrichr library Jensen TISSUES

Set type: genes or proteins expressed in a tissue or cell type
Resource: http://tissues.jensenlab.org/

Genes (9):
ABCB7 BPIFC CALB1 COTL1 FLVCR1 RARRES1 SLC35A3 SLC35B4 SLC4A5
